Organism: Saccharomyces cerevisiae S288C
Source: Saccharomyces Genome Database phenotype annotations

Genes whose perturbation gives this phenotype (1):
- WHI5 (transcriptional repressor WHI5): null, classical genetics, CLN2 mRNA levels are high in the smallest cells of the null mutant in contrast to wt cells where CLN PMID:15210110

Phenotype: RNA accumulation: premature
Abundance of a specified RNA or class of RNAs.
